Organism: Arabidopsis thaliana
Source: Gene Ontology annotations
Aspect: biological process
Evidence codes: IMP mutant phenotype

Genes annotated directly (1):
- POP2 (Pyridoxal phosphate (PLP)-dependent transferases superfamily protein): acts upstream of or within, IMP PMID:12859897

GO term: beta-alanine catabolic process
The chemical reactions and pathways resulting in the breakdown of beta-alanine.
Identifier: GO:0019484
Synonyms: beta-alanine breakdown; beta-alanine catabolism; beta-alanine degradation
Parent terms: is a amino acid catabolic process; is a non-proteinogenic amino acid catabolic process
